Organism: Homo sapiens
Source: DSigDB
Evidence: approved drug, ChEMBL activity

Targets (1):
- KCNH2 (potassium voltage-gated channel subfamily H member 2): Potency 1000.0 nM

Compound: Benztropine mesilate
